# salvin

Organism: Homo sapiens
Source: Harmonizome dataset CTD Gene-Chemical Interactions
Set type: chemical
Association: gene-chemical associations by manual literature curation
Measurement: association by literature curation

Genes (29):
- AKT1 (AKT serine/threonine kinase 1)
- BAD (BCL2 associated agonist of cell death)
- BCL2 (BCL2 apoptosis regulator)
- BCL2L2 (BCL2 like 2)
- CASP3 (caspase 3)
- CASP9 (caspase 9)
- CD14 (CD14 molecule)
- CDKN1B (cyclin dependent kinase inhibitor 1B)
- GCLC (glutamate-cysteine ligase catalytic subunit)
- GCLM (glutamate-cysteine ligase modifier subunit)
- GSR (glutathione-disulfide reductase)
- GSTP1 (glutathione S-transferase pi 1)
- MAPK8 (mitogen-activated protein kinase 8)
- MAPK9 (mitogen-activated protein kinase 9)
- NFKBIA (NFKB inhibitor alpha)
- NOS2 (nitric oxide synthase 2)
- PARP1 (poly(ADP-ribose) polymerase 1)
- PPARG (peroxisome proliferator activated receptor gamma)
- PTGS2 (prostaglandin-endoperoxide synthase 2)
- RARA (retinoic acid receptor alpha)
- RELA (RELA proto-oncogene, NF-kB subunit)
- RXRA (retinoid X receptor alpha)
- SHC1 (SHC adaptor protein 1)
- SIRT1 (sirtuin 1)
- SOD1 (superoxide dismutase 1)
- SOD2 (superoxide dismutase 2)
- TH (tyrosine hydroxylase)
- TNF (tumor necrosis factor)
- VDR (vitamin D receptor)

Link: http://ctdbase.org/detail.go?type=chem&acc=C018381
